Organism: Homo sapiens
Source: Harmonizome dataset DISEASES Curated Gene-Disease Association Evidence Scores
Set type: disease
Association: gene-disease associations by integrating evidence from manual literature curation
Measurement: association by literature curation

Genes (7):
IDH1 JAK2 THPO TET2 CALR IDH2 MPL

Gene set: immune system cancer
An organ system cancer located_in the immune system that is characterized by uncontrolled cellular proliferation in organs of the immune system. (Human Disease Ontology, DOID_0060083)
